# PMP22

Organism: Homo sapiens
Source: miEAA, NPInter mature

microRNAs (184):
hsa-miR-1-3p hsa-miR-101-3p hsa-miR-105-3p hsa-miR-106a-3p hsa-miR-106b-3p hsa-miR-1193 hsa-miR-1203 hsa-miR-1207-3p hsa-miR-1231 hsa-miR-1243 hsa-miR-1244 hsa-miR-1245a hsa-miR-1246 hsa-miR-1252-5p hsa-miR-1253 hsa-miR-1258 hsa-miR-1265 hsa-miR-1270 hsa-miR-1283 hsa-miR-1287-5p hsa-miR-1289 hsa-miR-129-2-3p hsa-miR-1290 hsa-miR-1323 hsa-miR-1324
hsa-miR-138-1-3p hsa-miR-139-3p hsa-miR-141-3p hsa-miR-143-3p hsa-miR-145-3p hsa-miR-146a-3p hsa-miR-150-3p hsa-miR-1537-3p hsa-miR-155-3p hsa-miR-15a-3p hsa-miR-15b-3p hsa-miR-16-1-3p hsa-miR-17-3p hsa-miR-1825 hsa-miR-183-3p hsa-miR-190a-5p hsa-miR-190b-5p hsa-miR-1910-5p hsa-miR-195-3p hsa-miR-199a-3p hsa-miR-199b-3p hsa-miR-200b-3p hsa-miR-200c-3p hsa-miR-2053 hsa-miR-2054
hsa-miR-206 hsa-miR-20a-3p hsa-miR-20b-3p hsa-miR-2115-3p hsa-miR-219a-1-3p hsa-miR-224-3p hsa-miR-25-3p hsa-miR-299-3p hsa-miR-29a-3p hsa-miR-29b-2-5p hsa-miR-29c-3p hsa-miR-300 hsa-miR-31-3p hsa-miR-3120-3p hsa-miR-3121-3p hsa-miR-3123 hsa-miR-3129-5p hsa-miR-3152-3p hsa-miR-3154 hsa-miR-3155a hsa-miR-3160-3p hsa-miR-3163 hsa-miR-3167 hsa-miR-3171 hsa-miR-3174
hsa-miR-3180-3p hsa-miR-3192-5p hsa-miR-3198 hsa-miR-32-3p hsa-miR-320e hsa-miR-323a-3p hsa-miR-323b-3p hsa-miR-325 hsa-miR-330-3p hsa-miR-331-3p hsa-miR-340-3p hsa-miR-346 hsa-miR-34a-3p hsa-miR-361-3p hsa-miR-363-3p hsa-miR-367-3p hsa-miR-374a-3p hsa-miR-374b-3p hsa-miR-376c-3p hsa-miR-379-3p hsa-miR-380-3p hsa-miR-381-3p hsa-miR-382-3p hsa-miR-383-5p hsa-miR-410-3p
hsa-miR-411-3p hsa-miR-421 hsa-miR-424-3p hsa-miR-4255 hsa-miR-4259 hsa-miR-4260 hsa-miR-4274 hsa-miR-4276 hsa-miR-4288 hsa-miR-429 hsa-miR-4294 hsa-miR-4303 hsa-miR-4307 hsa-miR-4309 hsa-miR-431-3p hsa-miR-4314 hsa-miR-4317 hsa-miR-432-3p hsa-miR-448 hsa-miR-450b-3p hsa-miR-452-3p hsa-miR-466 hsa-miR-484 hsa-miR-485-3p hsa-miR-493-3p
hsa-miR-495-3p hsa-miR-497-3p hsa-miR-501-3p hsa-miR-502-3p hsa-miR-503-5p hsa-miR-505-3p hsa-miR-516b-3p hsa-miR-518a-3p hsa-miR-519d-3p hsa-miR-520g-3p hsa-miR-520h hsa-miR-522-3p hsa-miR-526b-3p hsa-miR-527 hsa-miR-548d-3p hsa-miR-548f-3p hsa-miR-548g-3p hsa-miR-548n hsa-miR-548o-3p hsa-miR-548p hsa-miR-548s hsa-miR-548t-5p hsa-miR-548u hsa-miR-551b-3p hsa-miR-556-3p
hsa-miR-558 hsa-miR-568 hsa-miR-569 hsa-miR-570-3p hsa-miR-571 hsa-miR-576-3p hsa-miR-582-3p hsa-miR-586 hsa-miR-590-3p hsa-miR-593-3p hsa-miR-595 hsa-miR-599 hsa-miR-607 hsa-miR-613 hsa-miR-614 hsa-miR-616-3p hsa-miR-620 hsa-miR-627-5p hsa-miR-632 hsa-miR-646 hsa-miR-650 hsa-miR-651-5p hsa-miR-655-3p hsa-miR-656-3p hsa-miR-762
hsa-miR-767-3p hsa-miR-876-3p hsa-miR-921 hsa-miR-924 hsa-miR-92a-1-5p hsa-miR-92b-3p hsa-miR-93-3p hsa-miR-935 hsa-miR-944
